# cellular response to cation stress

Organism: Candida tropicalis MYA-3404
Source: Gene Ontology annotations
Aspect: biological process
Evidence codes: IEA electronic annotation

Any process that results in a change in state or activity of a cell (in terms of movement, secretion, enzyme production, gene expression, etc.) as a result of cation stress, an increase or decrease in the concentration of positively charged ions in the environment.

Genes annotated directly (1):
- CMP1 (calcineurin catalytic subunit A): acts upstream of or within, IEA

Identifier: GO:0071473
Parent terms: is a response to cation stress; is a cellular response to salt stress
